# restless legs syndrome

Organism: Homo sapiens
Source: DISEASES (Jensen lab), knowledge channel; confidence from 1 to 5

A central nervous system disease characterized by throbbing, pulling creeping or other unpleasant sensations in the legs and the irresistible urge to move them.

Genes annotated directly: confidence 5, MedlinePlus (6):
- MAP2K5 (mitogen-activated protein kinase kinase 5)
- TOX3 (TOX high mobility group box family member 3)
- PTPRD (protein tyrosine phosphatase receptor type D)
- BTBD9 (BTB domain containing 9)
- MEIS1 (Meis homeobox 1)
- SKOR1 (SKI family transcriptional corepressor 1)

Identifier: DOID:0050425
Synonyms: Ekbom syndrome; hereditary acromelalgia; PERIODIC LIMB MOVEMENTS IN SLEEP; Restless Legs; Restless Leg Syndrome; WED
Parent terms: is a syndrome; is a Intrinsic Sleep Disorders; is a Parasomnias
